Organism: Homo sapiens
Source: Human Phenotype Ontology gene annotations
Further genes annotated only to more specific terms: 761

Genes with this phenotype in their diseases (3):
- TPP1 (tripeptidyl peptidase 1): neuronal ceroid lipofuscinosis 2 (OMIM:204500)
- CLN6 (CLN6 transmembrane ER protein): ceroid lipofuscinosis, neuronal, 6A (OMIM:601780)
- CLN5 (CLN5 lysosomal BMP synthase): neuronal ceroid lipofuscinosis 5 (OMIM:256731)

Phenotype: Abnormal nervous system electrophysiology
An abnormality of the function of the electrical signals with which nerve cells communicate with each other or with muscles as measured by electrophysiological investigations.
Identifier: HP:0001311
Synonyms: Neurophysiologic abnormalities; Neurophysiologic abnormality
Parent terms: is a Abnormal nervous system physiology
Child terms with annotated genes: Abnormality of peripheral nervous system electrophysiology (182); Abnormality of central nervous system electrophysiology (653)
